SNAPC5 (small nuclear RNA activating complex polypeptide 5)
Homo sapiens, ChEA3 tissue library, breast

Content: genes co-expressed with the factor in samples of this tissue

Co-expressed genes (300):
ATP5MJ, ATP5F1E, ATP5MG, HDDC3, SEM1, MRPS14, SNRPG, MIF4GD, RBM8A, ZNG1B, TMEM18, UQCC6, LSM5, MRPS33, TMEM258, LSM3, FMC1, MISFA, HSBP1, MTCH2, RBBP5, ENY2, SNRPF, GATC, TRIM59,
EBAG9, BRK1, NGDN, TRMT112, RP11-574K11.31, SNRPD3, EEF1AKMT1, POMP, MRPS18C, HMGB1, C15orf61, COX7A2L, SLC35D2, PSMC1, PMS2P7, MOB4, CAPN7, VRK1, C1orf56, MRPS11, UQCR10, ZCRB1, RPA3, CMC1, AAGAB,
IAH1, COX17, NDUFB4, ETFA, TTC5, CMC2, TRUB2, SNRPE, TMA7, PCLAF, DYNLT2B, BARD1, UQCRB, LLPH, CCZ1, EEF1AKMT2, NUDCD2, PSMA4, RPL23AP15, KGD4, PTRHD1, UBA52P6, RNF214, ANAPC10, CRIPT,
PFDN4, PRDX2P4, MCTS1, AC002486.2, PAIP2B, STAG3L4, CETN3, MRPS21, TMEM60, SUPT4H1, RP11-259F16.3, LAGE3, NIFKP6, TRAPPC2L, SEMG2, DPY30, CISD2, JTB, BLOC1S2, RP11-157K17.5, RBBP6, CBX3, OARD1, RPP40, CWC27,
GCA, CEP57L1P1, LYPLA1P3, POP5, RP11-484D4.3, RPS12P28, ABT1, SDHAF4, RAE1, UBE2V2, TAS2R40, TIMM8A, OR5D2P, METTL2A, NDUFA5P7, NPM1P33, C1D, ZMAT2, SNRPD1, ACOT13, FUNDC1, ZNF736P1Y, AC020550.7, TBCA, SS18L2,
XXBAC-BPG181M17.5, SUV39H2, RAMAC, MTCO1P30, GPR155, RPS15AP18, IGLVV-58, VPS72, SNRPB2, LRRC75A, SERF2, FCRL6, WI2-89927D4.1, SRP14, TRAV36DV7, OR10Z1, RPS16P8, AC000077.2, RP11-326C3.4, NPM1P45, MRPL57, MND1, RP11-325E14.2, SDHAF2, BIRC8,
AC068522.4, MRPL47, NPM1P35, RPL23AP61, COX5B, RP11-405A12.1, SERF1A, TIMM10, ZNF594, RPL21P123, NBDY, PLPP6, BORCS6, UQCRQ, RPL35A, RPS26P13, OR10V3P, RPL5P22, MRPL33, TXK, HNRNPA1P3, EMG1, SSBP1, TIPIN, COX7C,
SPOP, PMS2P1, ZC3H15, SLIRP, FAM149B1, TCF24, HSPA13, NPM1P31, AC002543.2, RABIF, GPR150, AC141586.5, RPL23AP57, TTC32, RCCD1, ELOB, ISCA2, OR5BN2P, NPM1P18, TSN, TSEN34, COX14, PTGR2, NUDT17, FAM204A,
VPS54, COX19, RPL36A, EED, NDUFA2, SEPTIN12, PSMC6, TIMM9, TIMM8B, TMEM223, UQCC2, RP11-779O18.2, MTCO3P1, IRF4, NPM1P46, RP9, POLR2J, CCDC141, PTPMT1, POLR2K, TAPBPL, B3GNT4, FKBP3, RPP25, PIGUP1,
MRPL11, FAM217B, NDUFC1, ZNF101P2, BTF3L4, RP11-462D18.2, UMPS, SYNJ2BP-COX16, STXBP2, NPM1P48, ANKRD34A, RP11-104C4.6, ACTRT3, MRPL48, ERG28, THG1L, VCF2, FAM86EP, AC006386.1, AC012005.1, MDGA2, GID8, LYRM2, GON7, NPM1P52,
COA5, SMIM7, RPL41, RPS26P8, GUSBP2, CIAO2A, COX16, CALM1, ANAPC11, RPS27A, TBC1D7, UQCC5, RFC2, HIKESHI, UFD1, DBF4, CFDP1, GRIK5, RBM17, PDILT, DDTL, RPS14P8, RPS3, CETN2, NPM1P12,
POLR2G, PTCD1, CCZ1B, RP3-405J10.5, FGFBP3, MRPL30, YWHAZP4, MMACHC, SFXN4, NACA4P, RUMY4, RP11-65J3.6, HSFY2, MAGOHB, P2RX5-TAX1BP3, NPM1P9, RP11-106D4.3, CCDC59, RTF2, NTAQ1, RMND5B, PRICKLE4, RP13-16H11.9, LCK, HMGB1P5
